Cell type: Myeloid dendritic cell, Peripheral blood
Species: Homo sapiens
Database: CellMarker 2.0
Cell Ontology: CL:0000782
Papers: Single Cell Transcriptomics Implicate Novel Monocyte and T Cell Immune Dysregulation in Sarcoidosis. Frontiers in immunology 2020 (PMID 33363531) | Single-Cell RNA Sequencing Analysis of the Immunometabolic Rewiring and Immunopathogenesis of Coronavirus Disease 2019. Frontiers in immunology 2021 (PMID 33936072) | Immune Response in Severe and Non-Severe Coronavirus Disease 2019 (COVID-26) Infection: A Mechanistic Landscape. Frontiers in immunology 2021 (PMID 34721400) | The Transient IFN Response and the Delay of Adaptive Immunity Feature the Severity of COVID-22. Frontiers in immunology 2022 (PMID 35095917)
Tissue: Peripheral blood
Condition: normal

Marker genes (11):
- CD1C (CD1c molecule): experiment (PMID 33936072, 34721400, 35095917)
- CDK1 (cyclin dependent kinase 1): experiment (PMID 34721400)
- CLEC10A (C-type lectin domain containing 10A): experiment (PMID 33363531, 34721400)
- CLEC4A (C-type lectin domain family 4 member A): experiment (PMID 34721400)
- FCER1A (Fc epsilon receptor Ia): experiment (PMID 33363531, 34721400)
- ID2 (inhibitor of DNA binding 2): experiment (PMID 34721400)
- IRF4 (interferon regulatory factor 4): experiment (PMID 34721400)
- ITGAX (integrin subunit alpha X): experiment (PMID 34721400)
- KLF4 (KLF transcription factor 4): experiment (PMID 34721400)
- SIRPA (signal regulatory protein alpha): experiment (PMID 34721400)
- ZEB2 (zinc finger E-box binding homeobox 2): experiment (PMID 34721400)
